exoribonuclease II activity
Xenopus laevis, Gene Ontology annotations

Catalysis of the reaction: RNA + H2O = 5'-phosphomononucleotides. Cleaves RNA in the 3' to 5' direction.

Identifier: GO:0008859
Synonyms: RNase II activity
Parent terms: is a 3'-5'-RNA exonuclease activity
Aspect: molecular function
Evidence codes: IEA electronic annotation; ISS sequence or structural similarity

Genes annotated directly (2):
- dis3l.L (DIS3 like exosome 3'-5' exoribonuclease L homeolog): enables, IEA; ISS
- eri1.L (exoribonuclease 1 L homeolog): enables, IEA
